Organism: Gallus gallus
Source: miEAA, miRBase Seed family mature

microRNAs (1):
- gga-miR-6683-3p

microRNA set: CAGAGCC
